regulation of protein deubiquitination
Macaca mulatta, Gene Ontology annotations

Any process that modulates the frequency, rate or extent of protein deubiquitination. Protein deubiquitination is the removal of one or more ubiquitin groups from a protein.

Identifier: GO:0090085
Parent terms: is a regulation of protein modification by small protein conjugation or removal
Regulates: regulates protein deubiquitination
Child terms with annotated genes: negative regulation of protein deubiquitination (3); positive regulation of protein deubiquitination (5); regulation of protein K63-linked deubiquitination (2); regulation of protein K48-linked deubiquitination (3)
Aspect: biological process
Evidence codes: IEA electronic annotation

Genes annotated directly (1):
- ITCH (itchy E3 ubiquitin protein ligase): involved in, IEA

Further genes annotated to more specific terms (9):
VCP, TANK, UBXN1, PARK7, NOP53, TNIP1, TRIM21, ZC3H12A, OTUD4
